# LCP1

Organism: Homo sapiens
Source: miEAA, NPInter mature

microRNAs (11):
hsa-miR-1226-3p, hsa-miR-18a-3p, hsa-miR-18b-5p, hsa-miR-28-3p, hsa-miR-4323, hsa-miR-4735-5p, hsa-miR-485-3p, hsa-miR-493-5p, hsa-miR-520a-5p, hsa-miR-6884-5p, hsa-miR-7-2-3p
